Seminal_vesicle (part 4 of 4)
Homo sapiens, Enrichr library Jensen TISSUES

Set type: genes or proteins expressed in a tissue or cell type
Resource: http://tissues.jensenlab.org/

Genes, continued:
SERPINI1, SERTAD2, SERTAD4, SESN2, SET, SETBP1, SETD1A, SETD2, SETD3, SETD4, SETD5, SETD6, SETD7, SETD9, SETDB1, SETDB2, SEZ6, SF1, SF3A1, SF3A2, SF3A3, SF3B1, SF3B2, SF3B3, SF3B5,
SF3B6, SFMBT1, SFMBT2, SFN, SFPQ, SFRP1, SFRP2, SFRP4, SFRP5, SFSWAP, SFT2D1, SFTPB, SFXN1, SFXN2, SFXN4, SGCA, SGCD, SGCG, SGF29, SGK1, SGK2, SGMS1, SGMS2, SGO1, SGPL1,
SGPP1, SGSH, SGSM1, SGSM2, SGSM3, SGTA, SGTB, SH2B2, SH2B3, SH2D1B, SH2D3A, SH2D4A, SH2D4B, SH2D5, SH2D6, SH3BGR, SH3BGRL, SH3BGRL2, SH3BP2, SH3BP5L, SH3D19, SH3GL1, SH3GL2, SH3GLB1, SH3GLB2,
SH3KBP1, SH3PXD2A, SH3PXD2B, SH3RF2, SH3RF3, SH3TC1, SH3TC2, SH3YL1, SHANK1, SHARPIN, SHB, SHC1, SHC2, SHC3, SHE, SHFL, SHH, SHISA5, SHISA6, SHISAL1, SHKBP1, SHLD1, SHLD2, SHMT1, SHMT2,
SHOC1, SHOC2, SHPK, SHPRH, SHROOM1, SHROOM2, SHROOM3, SHROOM4, SHTN1, SIAE, SIAH1, SIDT1, SIDT2, SIGIRR, SIGLEC5, SIGLEC8, SIGLECL1, SIGMAR1, SIK1, SIK2, SIK3, SIKE1, SIL1, SIM1, SIM2,
SIMC1, SIN3A, SIN3B, SINHCAF, SIPA1, SIPA1L1, SIPA1L2, SIPA1L3, SIRAL1, SIRAL2, SIRPA, SIRPB1, SIRPB2, SIRPD, SIRT1, SIRT3, SIRT4, SIRT5, SIRT7, SIX2, SIX4, SIX5, SKA1, SKA3, SKAP1,
SKAP2, SKI, SKIC3, SKIC8, SKIDA1, SKIL, SKOR1, SKOR2, SKP1, SKP2, SLA, SLAIN1, SLAMF6, SLAMF7, SLBP, SLC10A1, SLC10A2, SLC10A3, SLC10A4, SLC11A1, SLC11A2, SLC12A2, SLC12A4, SLC12A6, SLC12A7,
SLC12A8, SLC13A2, SLC13A3, SLC14A2, SLC15A1, SLC15A3, SLC15A4, SLC15A5, SLC16A10, SLC16A12, SLC16A14, SLC16A3, SLC16A7, SLC16A9, SLC17A3, SLC17A7, SLC18A2, SLC18B1, SLC19A2, SLC19A3, SLC1A1, SLC1A5, SLC1A6, SLC1A7, SLC20A1,
SLC22A14, SLC22A15, SLC22A16, SLC22A17, SLC22A2, SLC22A23, SLC22A25, SLC22A3, SLC22A4, SLC22A7, SLC22A8, SLC23A3, SLC24A2, SLC25A1, SLC25A10, SLC25A11, SLC25A12, SLC25A13, SLC25A16, SLC25A20, SLC25A21, SLC25A22, SLC25A23, SLC25A24, SLC25A25,
SLC25A26, SLC25A30, SLC25A31, SLC25A32, SLC25A33, SLC25A36, SLC25A37, SLC25A38, SLC25A4, SLC25A42, SLC25A5, SLC25A53, SLC25A6, SLC26A1, SLC26A11, SLC26A2, SLC26A3, SLC26A4, SLC26A6, SLC26A8, SLC27A2, SLC27A3, SLC27A4, SLC27A6, SLC28A2,
SLC28A3, SLC29A1, SLC29A2, SLC29A3, SLC2A10, SLC2A3, SLC2A5, SLC2A7, SLC2A8, SLC2A9, SLC30A1, SLC30A2, SLC30A5, SLC30A6, SLC30A7, SLC30A9, SLC31A2, SLC32A1, SLC33A1, SLC34A2, SLC35A2, SLC35A3, SLC35B2, SLC35B3, SLC35B4,
SLC35D2, SLC35E1, SLC35E4, SLC35F2, SLC35F3, SLC35F4, SLC35F5, SLC35F6, SLC35H1, SLC36A1, SLC36A4, SLC37A1, SLC37A2, SLC37A3, SLC38A1, SLC38A10, SLC38A11, SLC38A12, SLC38A2, SLC38A4, SLC38A7, SLC39A10, SLC39A13, SLC39A14, SLC39A2,
SLC39A3, SLC39A5, SLC39A8, SLC39A9, SLC3A1, SLC3A2, SLC41A1, SLC41A2, SLC41A3, SLC43A1, SLC43A3, SLC44A2, SLC44A3, SLC44A5, SLC46A1, SLC46A2, SLC46A3, SLC47A1, SLC49A3, SLC4A11, SLC4A1AP, SLC4A2, SLC4A3, SLC4A4, SLC4A5,
SLC4A7, SLC4A8, SLC4A9, SLC50A1, SLC51A, SLC51B, SLC52A1, SLC52A3, SLC5A11, SLC5A5, SLC60A2, SLC61A1, SLC66A1, SLC66A1LP, SLC66A2, SLC67A2, SLC68A1, SLC6A1, SLC6A13, SLC6A14, SLC6A15, SLC6A17, SLC6A18, SLC6A20, SLC6A3,
SLC6A5, SLC6A6, SLC6A7, SLC6A8, SLC7A2, SLC7A3, SLC7A4, SLC7A5, SLC7A6OS, SLC8A1, SLC8A2, SLC8A3, SLC8B1, SLC9A1, SLC9A2, SLC9A5, SLC9A6, SLC9A7, SLC9A8, SLC9B1, SLC9B2, SLC9C2, SLC9D1, SLCO2A1, SLCO4A1,
SLCO4C1, SLCO6A1, SLF1, SLF2, SLFN11, SLFN13, SLFN14, SLFN5, SLIRP, SLIT1, SLIT2, SLIT3, SLITRK2, SLITRK3, SLITRK4, SLITRK5, SLITRK6, SLK, SLMAP, SLN, SLPI, SLTM, SLU7, SLURP1, SLX1B,
SLX4IP, SLX9, SMAD1, SMAD2, SMAD5, SMAD7, SMAD9, SMAGP, SMAP1, SMAP2, SMARCA2, SMARCA4, SMARCA5, SMARCAD1, SMARCAL1, SMARCB1, SMARCC1, SMARCC2, SMARCD1, SMARCE1, SMC1A, SMC3, SMC4, SMC5, SMC6,
SMCO3, SMCO4, SMCR8, SMDT1, SMG1, SMG6, SMG7, SMG8, SMG9, SMIM14, SMIM19, SMIM20, SMIM23, SMIM24, SMIM29, SMIM7, SMN2, SMO, SMOC1, SMOX, SMPD1, SMPD2, SMPD3, SMPD4, SMPDL3A,
SMPDL3B, SMS, SMTN, SMTNL1, SMTNL2, SMU1, SMYD2, SMYD3, SMYD4, SMYD5, SNAI1, SNAI2, SNAI3, SNAP23, SNAP29, SNAP47, SNAP91, SNAPC4, SNAPC5, SNAPIN, SNCA, SNCAIP, SNCG, SND1, SNED1,
SNF8, SNN, SNORC, SNRK, SNRNP200, SNRNP25, SNRNP27, SNRNP35, SNRNP40, SNRNP48, SNRNP70, SNRPA, SNRPA1, SNRPC, SNRPD1, SNRPD2, SNRPD3, SNRPG, SNTB1, SNU13, SNUPN, SNW1, SNX1, SNX10, SNX11,
SNX12, SNX14, SNX15, SNX16, SNX17, SNX18, SNX19, SNX2, SNX21, SNX25, SNX29, SNX3, SNX30, SNX31, SNX32, SNX33, SNX4, SNX5, SNX6, SNX7, SNX8, SNX9, SOAT1, SOBP, SOCS1,
SOCS2, SOCS3, SOCS5, SOCS6, SOD1, SOD2, SOD3, SOFU1, SON, SORBS1, SORBS2, SORCS1, SORCS3, SORD, SORL1, SORT1, SOS2, SOST, SOWAHA, SOWAHB, SOWAHC, SOX11, SOX17, SOX2, SOX30,
SOX4, SOX7, SOX8, SOX9, SP1, SP100, SP110, SP2, SP3, SP4, SP6, SPACDR, SPAG1, SPAG16, SPAG17, SPAG5, SPAG6, SPAG7, SPAG8, SPAG9, SPANXN4, SPART, SPAST, SPATA12, SPATA2,
SPATA20, SPATA21, SPATA24, SPATA25, SPATA2L, SPATA31D1, SPATA31F1, SPATA31G1, SPATA31H1, SPATA32, SPATA33, SPATA45, SPATA6, SPATA7, SPATA9, SPATC1, SPATC1L, SPATS2, SPATS2L, SPC25, SPCS1, SPCS2, SPCS3, SPDL1, SPDYC,
SPDYE1, SPDYE2, SPDYE4, SPEF1, SPEG, SPEN, SPG11, SPG21, SPHK1, SPIC, SPICE1, SPIDR, SPIN1, SPIN2A, SPIN2B, SPIN4, SPINDOC, SPINK1, SPINK13, SPINK2, SPINK5, SPINK6, SPINK8, SPINT1, SPIRE1,
SPIRE2, SPMAP1, SPMIP10, SPMIP3, SPMIP8, SPN, SPNS1, SPOCK1, SPOCK2, SPON2, SPOP, SPOPL, SPOUT1, SPP1, SPPL2A, SPPL3, SPR, SPRED1, SPRING1, SPRY1, SPRY2, SPRY3, SPRY4, SPRYD3, SPRYD7,
SPSB1, SPSB3, SPTA1, SPTAN1, SPTBN1, SPTBN2, SPTLC1, SPTLC3, SPTY2D1, SPX, SPZ1, SQLE, SQOR, SQSTM1, SRA1, SRBD1, SRC, SRCAP, SRD5A1, SRD5A3, SREK1, SREK1IP1, SRFBP1, SRGAP2, SRM,
SRMS, SRP19, SRP54, SRP68, SRP72, SRPK1, SRPK2, SRPK3, SRPRB, SRPX2, SRR, SRRD, SRRM1, SRRM2, SRRM3, SRRM4, SRRM5, SRRT, SRSF1, SRSF10, SRSF11, SRSF2, SRSF3, SRSF4, SRSF5,
SRSF6, SRSF7, SRSF9, SS18, SS18L1, SS18L2, SSB, SSBP1, SSBP2, SSC4D, SSC5D, SSH1, SSH2, SSH3, SSMEM1, SSR1, SSR3, SSR4, SSRP1, SSTR1, SSTR2, SSTR3, SSX1, SSX2, SSX2B,
SSX2IP, SSX3, SSX4, SSX5, ST13, ST18, ST3GAL1, ST3GAL2, ST3GAL3, ST3GAL6, ST6GAL1, ST6GALNAC1, ST6GALNAC4, ST7, ST7-OT4, ST7L, ST8SIA1, ST8SIA2, ST8SIA4, ST8SIA5, ST8SIA6, STAB1, STAC, STAC2, STAG1,
STAG2, STAG3, STAM, STAM2, STAMBP, STAP1, STAR, STARD10, STARD13, STARD3, STARD3NL, STARD4, STARD5, STARD6, STARD7, STARD8, STARD9, STAT2, STAT3, STAT4, STAT5A, STAT5B, STAT6, STAU1, STAU2,
STBD1, STC1, STC2, STEAP1, STEAP2, STEAP3, STEEP1, STIM1, STIM2, STING1, STIP1, STK10, STK11, STK11IP, STK16, STK17A, STK17B, STK25, STK26, STK32A, STK32B, STK32C, STK33, STK35, STK36,
STK38, STK38L, STK40, STKLD1, STMN1, STMN4, STOM, STOML1, STOML2, STOML3, STON1, STON2, STOX1, STPG4, STRA13, STRAP, STRC, STRIP1, STRIP2, STRN, STRN3, STS, STT3A, STUB1, STX10,
STX12, STX16, STX17, STX18, STX19, STX2, STX3, STX4, STX5, STX6, STX8, STXBP2, STXBP4, STXBP5, STXBP6, STYK1, STYX, STYXL1, SUB1, SUCLA2, SUCLG1, SUCLG2, SUCNR1, SUCO, SUDS3,
SUFU, SUGCT, SUGP1, SUGP2, SUGT1, SULF2, SULT1A1, SULT1A2, SULT1A4, SULT1E1, SULT2A1, SULT2B1, SULT4A1, SUMF2, SUMO1, SUMO2, SUMO3, SUMO4, SUN2, SUOX, SUPT16H, SUPT20H, SUPT3H, SUPT4H1, SUPT5H,
SUPT6H, SUPT7L, SUPV3L1, SURF1, SURF2, SURF6, SUSD2, SUSD3, SUSD4, SUSD5, SUSD6, SV2B, SV2C, SVBP, SVEP1, SVIL, SVIP, SVOP, SVOPL, SWI5, SWSAP1, SWT1, SYAP1, SYBU, SYCE1L,
SYCE3, SYCP2L, SYDE2, SYF2, SYK, SYMPK, SYN1, SYN3, SYNC, SYNCRIP, SYNDIG1L, SYNE1, SYNE2, SYNE3, SYNGR1, SYNGR2, SYNGR3, SYNGR4, SYNJ1, SYNJ2, SYNJ2BP, SYNPR, SYNRG, SYP, SYPL1,
SYPL2, SYT1, SYT10, SYT11, SYT12, SYT14, SYT15, SYT16, SYT17, SYT2, SYT4, SYT5, SYT6, SYT9, SYTL1, SYTL2, SYTL3, SYTL4, SYTL5, SYVN1, SZRD1, SZT2, TAAR1, TAB1, TAB3,
TAC1, TACC1, TACC2, TACC3, TACO1, TACR3, TACSTD2, TADA1, TADA2B, TADA3, TAF1, TAF10, TAF12, TAF13, TAF15, TAF1A, TAF1D, TAF4, TAF5, TAF6, TAF6L, TAF7, TAF8, TAF9B, TAFA2,
TAFA3, TAFA5, TAFAZZIN, TAGAP, TALDO1, TAMALIN, TAMM41, TANC2, TANGO6, TANK, TAOK1, TAOK2, TAOK3, TAPBPL, TAPT1, TARBP2, TARDBP, TARS1, TARS2, TAS1R1, TAS2R39, TAS2R42, TASL, TASOR, TASOR2,
TASP1, TATDN1, TATDN2, TATDN3, TAX1BP3, TBATA, TBC1D1, TBC1D12, TBC1D13, TBC1D14, TBC1D15, TBC1D16, TBC1D19, TBC1D2, TBC1D20, TBC1D22A, TBC1D22B, TBC1D23, TBC1D24, TBC1D25, TBC1D26, TBC1D2B, TBC1D3, TBC1D30, TBC1D32,
TBC1D3B, TBC1D3C, TBC1D3F, TBC1D3H, TBC1D4, TBC1D5, TBC1D8, TBC1D8B, TBC1D9, TBC1D9B, TBCA, TBCB, TBCC, TBCE, TBCEL, TBCK, TBK1, TBKBP1, TBL1X, TBL1XR1, TBL1Y, TBP, TBPL2, TBR1, TBX10,
TBX18, TBX19, TBX2, TBX21, TBX22, TBX3, TBX4, TBX5, TBXAS1, TC2N, TCAF2, TCAP, TCEA1, TCEA2, TCEA3, TCEAL1, TCEAL2, TCEAL3, TCEAL5, TCEAL6, TCEAL7, TCEAL8, TCEAL9, TCEANC, TCEANC2,
TCERG1, TCF12, TCF20, TCF21, TCF25, TCF3, TCF4, TCF7L2, TCFL5, TCHH, TCIRG1, TCL1B, TCN1, TCOF1, TCP1, TCP10L, TCP10L2, TCP11L2, TCTA, TCTN1, TCTN3, TDG, TDO2, TDRD1, TDRD10,
TDRD12, TDRD3, TDRD5, TDRD7, TDRD9, TDRKH, TDRP, TEAD3, TEC, TECPR1, TECPR2, TECR, TECTA, TEDC1, TEK, TEKT1, TEKT2, TEKT4, TEKTIP1, TELO2, TENM1, TENM2, TENM3, TENT4A, TENT4B,
TENT5A, TENT5C, TENT5D, TEP1, TERB1, TERB2, TERF2, TERF2IP, TES, TESC, TESK1, TESK2, TESMIN, TESPA1, TET1, TET2, TEX13B, TEX14, TEX15, TEX22, TEX26, TEX261, TEX264, TEX29, TEX35,
TEX47, TEX9, TF, TFAM, TFAP2A, TFAP2B, TFAP2D, TFAP4, TFB1M, TFB2M, TFDP1, TFDP2, TFE3, TFEC, TFF1, TFF2, TFG, TFIP11, TFPI, TFPT, TFR2, TFRC, TG, TGDS, TGFA,
TGFB1I1, TGFB3, TGFBR1, TGFBR3, TGFBRAP1, TGIF1, TGIF2LY, TGM2, TGM3, TGM5, TGM6, TGOLN2, TGS1, THADA, THAP10, THAP11, THAP12, THAP2, THAP5, THAP9, THBS1, THBS2, THBS3, THEM4, THEM6,
THEMIS, THEMIS2, THG1L, THNSL1, THOC1, THOC2, THOC3, THOC6, THOC7, THOP1, THRA, THRAP3, THRB, THRSP, THSD1, THSD7B, THUMPD1, THUMPD2, THUMPD3, THYN1, TIAM1, TIAM2, TIFA, TIGAR, TIGD1,
TIGD3, TIGD6, TIGD7, TIMCC, TIMELESS, TIMM10, TIMM10B, TIMM13, TIMM17A, TIMM17B, TIMM21, TIMM23B, TIMM29, TIMM44, TIMM50, TIMM8A, TIMM8B, TIMM9, TIMMDC1, TIMP2, TIMP3, TINAG, TIPARP, TIPE3, TIPRL,
TIRAP, TJAP1, TJP1, TJP2, TJP3, TK2, TKFC, TKT, TLCD1, TLCD2, TLDC2, TLE1, TLE2, TLE3, TLK1, TLN1, TLN2, TLR3, TLR4, TLR5, TLR9, TLX3, TM2D1, TM2D2, TM2D3,
TM4SF5, TM6SF1, TM7SF3, TM9SF1, TM9SF2, TM9SF3, TM9SF4, TMA16, TMBIM1, TMBIM6, TMC1, TMC2, TMC4, TMC5, TMC6, TMC7, TMC8, TMCC1, TMCC2, TMCC3, TMCO6, TMED1, TMED10, TMED2, TMED3,
TMED4, TMED5, TMED6, TMED8, TMED9, TMEFF2, TMEM106C, TMEM107, TMEM109, TMEM114, TMEM115, TMEM116, TMEM119, TMEM120B, TMEM126A, TMEM126B, TMEM128, TMEM130, TMEM131, TMEM131L, TMEM132A, TMEM132B, TMEM132C, TMEM132D, TMEM138,
TMEM139, TMEM140, TMEM141, TMEM143, TMEM144, TMEM150A, TMEM151A, TMEM156, TMEM160, TMEM164, TMEM165, TMEM168, TMEM17, TMEM170B, TMEM171, TMEM175, TMEM176A, TMEM176B, TMEM177, TMEM179B, TMEM18, TMEM181, TMEM182, TMEM184B, TMEM184C,
TMEM187, TMEM190, TMEM192, TMEM196, TMEM200A, TMEM200C, TMEM204, TMEM205, TMEM208, TMEM212, TMEM213, TMEM215, TMEM222, TMEM223, TMEM225, TMEM229B, TMEM230, TMEM231, TMEM232, TMEM233, TMEM234, TMEM237, TMEM242, TMEM245, TMEM248,
TMEM25, TMEM252, TMEM254, TMEM258, TMEM259, TMEM263, TMEM266, TMEM268, TMEM35B, TMEM37, TMEM38A, TMEM38B, TMEM39A, TMEM39B, TMEM41A, TMEM41B, TMEM43, TMEM44, TMEM45A, TMEM45B, TMEM47, TMEM50B, TMEM51, TMEM51-AS2, TMEM52B,
TMEM53, TMEM61, TMEM62, TMEM63C, TMEM64, TMEM65, TMEM67, TMEM68, TMEM70, TMEM71, TMEM74, TMEM78, TMEM86A, TMEM87A, TMEM87B, TMEM88, TMEM89, TMEM8B, TMEM9, TMEM94, TMEM98, TMEM9B, TMF1, TMIE, TMIGD1,
TMIGD2, TMLHE, TMOD3, TMPO, TMPPE, TMPRSS11D, TMPRSS11F, TMPRSS12, TMPRSS15, TMPRSS2, TMPRSS3, TMPRSS7, TMPRSS9, TMSB4X, TMTC1, TMTC2, TMTC4, TMUB1, TMUB2, TMX1, TMX2, TMX3, TMX4, TNC, TNFAIP1,
TNFAIP2, TNFAIP3, TNFRSF10B, TNFRSF10C, TNFRSF11A, TNFRSF11B, TNFRSF12A, TNFRSF13B, TNFRSF17, TNFRSF19, TNFRSF1A, TNFRSF8, TNFRSF9, TNFSF10, TNFSF12, TNFSF13B, TNFSF14, TNFSF15, TNFSF18, TNFSF9, TNIK, TNIP1, TNIP2, TNIP3, TNK2,
TNKS, TNMD, TNN, TNPO1, TNPO2, TNPO3, TNRC18, TNRC6A, TNS1, TNS3, TNS4, TOB1, TOB2, TOGARAM2, TOLLIP, TOM1, TOM1L1, TOM1L2, TOMM20, TOMM22, TOMM40, TOMM40L, TOMM5, TOMM6, TOMM70,
TONSL, TOP1, TOP1MT, TOP2A, TOP2B, TOP3A, TOP6BL, TOPAZ1, TOPBP1, TOPORS, TOR1A, TOR1AIP1, TOR1AIP2, TOR1B, TOR3A, TOR4A, TOX4, TP53, TP53AIP1, TP53BP1, TP53BP2, TP53I3, TP53INP1, TP53RK, TP53TG3C,
TP63, TP73, TPBG, TPCN2, TPD52, TPD52L1, TPD52L2, TPGS2, TPH1, TPH2, TPI1, TPK1, TPM1, TPM4, TPMT, TPO, TPP1, TPP2, TPPP2, TPR, TPRA1, TPRG1, TPRKB, TPRN, TPRX1,
TPST1, TPST2, TPT1, TPX2, TRA2B, TRABD, TRABD2A, TRAF1, TRAF3, TRAF3IP2, TRAF4, TRAF5, TRAF6, TRAFD1, TRAIP, TRAK1, TRAK2, TRAM1, TRAM1L1, TRAM2, TRANK1, TRAP1, TRAPPC1, TRAPPC12, TRAPPC14,
TRAPPC2, TRAPPC2L, TRAPPC3, TRAPPC4, TRAPPC6A, TRAPPC8, TRAPPC9, TRARG1, TRDMT1, TREM1, TREM2, TREML2, TREML4, TRERF1, TREX1, TRIAP1, TRIB2, TRIB3, TRIM11, TRIM13, TRIM14, TRIM17, TRIM21, TRIM22, TRIM23,
TRIM28, TRIM29, TRIM3, TRIM32, TRIM33, TRIM35, TRIM36, TRIM37, TRIM38, TRIM41, TRIM42, TRIM43, TRIM44, TRIM47, TRIM49C, TRIM5, TRIM50, TRIM55, TRIM56, TRIM58, TRIM59, TRIM60, TRIM61, TRIM64C, TRIM65,
TRIM66, TRIM67, TRIM68, TRIM69, TRIM7, TRIM71, TRIM73, TRIM8, TRIML1, TRIML2, TRIOBP, TRIP11, TRIP12, TRIP13, TRIP4, TRIP6, TRIT1, TRMO, TRMT1, TRMT10A, TRMT10B, TRMT10C, TRMT11, TRMT112, TRMT13,
TRMT2A, TRMT2B, TRMT5, TRMT6, TRMT61B, TRMT9B, TRMU, TRNAU1AP, TRNT1, TRO, TROAP, TRPA1, TRPC1, TRPC4AP, TRPC7, TRPM1, TRPM5, TRPM6, TRPM7, TRPT1, TRPV2, TRPV6, TRRAP, TRUB1, TRUB2,
TSACC, TSC1, TSC2, TSC22D2, TSC22D4, TSEN15, TSEN2, TSEN34, TSEN54, TSFM, TSG101, TSGA10, TSGA13, TSHR, TSHZ1, TSHZ2, TSHZ3, TSKU, TSLIG1, TSLIG2, TSLIG3A, TSLIG3B, TSLIG3C, TSN, TSNAX,
TSNAXIP1, TSPAN1, TSPAN12, TSPAN13, TSPAN15, TSPAN2, TSPAN3, TSPAN31, TSPAN32, TSPAN33, TSPAN4, TSPAN6, TSPAN9, TSPO, TSPOAP1, TSPYL1, TSPYL2, TSPYL4, TSPYL6, TSR1, TSR2, TSR3, TSSC4, TSSK3, TST,
TSTD1, TTC1, TTC12, TTC14, TTC16, TTC17, TTC19, TTC21A, TTC21B, TTC22, TTC23, TTC24, TTC27, TTC3, TTC31, TTC32, TTC33, TTC38, TTC39A, TTC39B, TTC4, TTC5, TTC7A, TTC9C, TTF1,
TTI1, TTI2, TTK, TTLL1, TTLL10, TTLL11, TTLL12, TTLL13, TTLL2, TTLL4, TTLL5, TTLL6, TTLL8, TTLL9, TTN, TTPAL, TTR, TTYH1, TUBA1A, TUBA1B, TUBA1C, TUBA3C, TUBA3E, TUBA4A, TUBA8,
TUBAL3, TUBB1, TUBB2A, TUBB2B, TUBB3, TUBB4A, TUBB4B, TUBB6, TUBB8, TUBD1, TUBE1, TUBG1, TUBG2, TUBGCP2, TUBGCP3, TUBGCP4, TUBGCP5, TUBGCP6, TUFM, TUFT1, TULP2, TULP3, TULP4, TUSC3, TUT4,
TUT7, TVP23A, TWF1, TWNK, TWSG1, TXLNA, TXLNB, TXLNG, TXN2, TXNDC11, TXNDC12, TXNDC15, TXNDC16, TXNDC17, TXNDC2, TXNDC5, TXNDC8, TXNDC9, TXNIP, TXNL1, TXNRD1, TXNRD2, TXNRD3, TYMP, TYMS,
TYMSOS, TYROBP, TYW1, TYW2, TYW3, TYW5, U2AF1, U2AF1L4, U2AF2, U2SURP, UACA, UAP1, UAP1L1, UBA1, UBA2, UBA3, UBA5, UBA52, UBA7, UBAC1, UBALD1, UBALD2, UBAP1, UBAP2L, UBASH3B,
UBB, UBC, UBE2C, UBE2D1, UBE2D2, UBE2D4, UBE2E1, UBE2E2, UBE2E3, UBE2F, UBE2G1, UBE2H, UBE2I, UBE2J1, UBE2K, UBE2L6, UBE2N, UBE2NL, UBE2QL1, UBE2S, UBE2T, UBE2U, UBE2W, UBE2Z, UBE3A,
UBE3B, UBE3C, UBE3D, UBE4A, UBFD1, UBL4A, UBL4B, UBL7, UBLCP1, UBN2, UBQLN1, UBQLN2, UBR1, UBR2, UBR3, UBR4, UBR7, UBTD1, UBTD2, UBTF, UBXN1, UBXN10, UBXN11, UBXN4, UBXN6,
UBXN7, UCHL3, UCHL5, UCK1, UCKL1, UCMA, UCN, UCN3, UCP1, UCP2, UCP3, UEVLD, UFC1, UFD1, UFL1, UFM1, UFSP1, UFSP2, UGCG, UGDH, UGGT1, UGGT2, UGT8, UHRF2, ULBP1,
ULBP2, ULK2, ULK3, ULK4, UMODL1-AS1, UMPS, UNC13B, UNC13C, UNC45A, UNC50, UNC5B, UNC5C, UNC5CL, UNC5D, UNC93A, UNC93B1, UNG, UNK, UPF1, UPF3B, UPK1A, UPK1B, UPK3B, UQCC1, UQCC3,
UQCC4, UQCC6, UQCRB, UQCRC1, UQCRC2, UQCRFS1, UQCRH, UQCRQ, URB1, URB2, URGCP, URM1, UROC1, UROD, UROS, USE1, USF1, USF3, USH1C, USH1G, USO1, USP1, USP10, USP11, USP12,
USP13, USP14, USP15, USP16, USP17L10, USP17L13, USP17L15, USP17L18, USP17L2, USP17L20, USP17L21, USP2, USP20, USP21, USP22, USP24, USP25, USP28, USP30, USP31, USP32, USP33, USP34, USP37, USP4,
USP40, USP42, USP43, USP44, USP45, USP46, USP47, USP48, USP49, USP5, USP50, USP53, USP6, USP6NL, USP7, USP9X, USPL1, UST, UTP11, UTP14C, UTP18, UTP23, UTP25, UTP3, UTP4,
UTP6, UTRN, UTS2, UTS2B, UTY, UVRAG, UVSSA, UXS1, UXT, VAC14, VAMP1, VAMP4, VAMP5, VAMP7, VAMP8, VANGL1, VAPA, VAPB, VASH1, VASH2, VASP, VAT1, VAV1, VAV2, VAV3,
VBP1, VCF1, VCF2, VCL, VCP, VCPIP1, VCPKMT, VDAC1, VDAC2, VDAC3, VEGFA, VEGFD, VENTX, VEPH1, VEZF1, VEZT, VGLL4, VHL, VIL1, VIM, VIP, VIPAS39, VIPR1, VIPR2, VIRMA,
VIT, VKORC1, VKORC1L1, VLDLR, VMA12, VMA21, VMA22, VMO1, VMP1, VNN3P, VPREB1, VPS13A, VPS13C, VPS16, VPS18, VPS25, VPS26A, VPS26C, VPS28, VPS29, VPS33A, VPS35, VPS35L, VPS36, VPS37A,
VPS37B, VPS37C, VPS37D, VPS41, VPS45, VPS4A, VPS50, VPS51, VPS53, VPS8, VPS9D1, VRK2, VRK3, VRTN, VSIG1, VSIG10, VSIG2, VSIG4, VSIG8, VSIR, VSTM1, VSTM2A, VSTM2L, VSTM4, VTA1,
VTCN1, VTI1A, VTI1B, VWA1, VWA2, VWA3A, VWA3B, VWA5A, VWA5B1, VWA5B2, VWA8, VWCE, VWDE, VWF, VXN, WAC, WAPL, WAS, WASF1, WASF2, WASF3, WASH4P, WASHC2A, WASHC3, WASHC4,
WASHC5, WASL, WBP1, WBP11, WBP1L, WBP2NL, WBP4, WDCP, WDFY1, WDFY3, WDFY4, WDPCP, WDR1, WDR11, WDR12, WDR13, WDR18, WDR20, WDR24, WDR25, WDR26, WDR3, WDR31, WDR33, WDR35,
WDR36, WDR37, WDR4, WDR41, WDR43, WDR44, WDR46, WDR47, WDR48, WDR53, WDR54, WDR55, WDR6, WDR62, WDR64, WDR7, WDR72, WDR73, WDR75, WDR77, WDR81, WDR83, WDR86, WDR87, WDR89,
WDR90, WDR93, WDTC1, WEE1, WEE2, WFDC1, WFDC11, WFDC2, WFDC3, WFDC5, WFDC8, WFDC9, WFIKKN2, WFS1, WHAMM, WHRN, WIF1, WIPF1, WIPF2, WIPF3, WIPI1, WIZ, WNK2, WNK3, WNK4,
WNT10A, WNT16, WNT2, WNT3A, WNT4, WNT7A, WNT7B, WNT8A, WNT8B, WNT9A, WRAP53, WRNIP1, WSCD2, WT1, WTAP, WWC1, WWC2, WWC3, WWOX, WWP1, WWP2, WWTR1, XAF1, XAGE2, XAGE3,
XG, XIAP, XK, XKR3, XKR4, XKR6, XKR9, XKRX, XPA, XPC, XPNPEP1, XPNPEP2, XPO1, XPO5, XPO6, XPOT, XRCC1, XRCC4, XRCC5, XRCC6, XRN1, XRN2, XRRA1, XYLB, XYLT1,
YA011, YAE1, YAF2, YAP1, YARS1, YARS2, YBEY, YBX1, YBX3, YEATS2, YES1, YG018, YI025, YI029, YIF1B, YIPF1, YIPF2, YIPF3, YIPF4, YIPF6, YIPF7, YJU2, YJU2B, YK004, YK019,
YKT6, YLPM1, YO026, YOD1, YP010, YP021, YPEL1, YPEL2, YPEL3, YPEL4, YPEL5, YQ037, YS003, YS045, YTHDC1, YTHDC2, YTHDF2, YU007, YWHAB, YWHAE, YWHAG, YWHAQ, YWHAZ, YY1, YY1AP1,
YY2, ZAP70, ZBED10P, ZBED11, ZBED2, ZBED3, ZBED4, ZBED5, ZBED8, ZBED8L, ZBTB1, ZBTB10, ZBTB11, ZBTB16, ZBTB17, ZBTB2, ZBTB20, ZBTB24, ZBTB26, ZBTB3, ZBTB32, ZBTB33, ZBTB34, ZBTB35, ZBTB37,
ZBTB38, ZBTB39, ZBTB41, ZBTB44, ZBTB45, ZBTB46, ZBTB49, ZBTB5, ZBTB7A, ZBTB7B, ZBTB8A, ZC2HC1A, ZC2HC1B, ZC2HC1C, ZC3H11A, ZC3H11D, ZC3H12A, ZC3H12B, ZC3H12D, ZC3H13, ZC3H14, ZC3H15, ZC3H18, ZC3H4, ZC3H6,
ZC3H7A, ZC3H7B, ZC3H8, ZC3HAV1, ZC3HAV1L, ZC3HC1, ZCCHC12, ZCCHC17, ZCCHC2, ZCCHC24, ZCCHC4, ZCCHC7, ZCCHC8, ZCCHC9, ZCWPW1, ZCWPW2, ZDHHC1, ZDHHC11, ZDHHC11B, ZDHHC12, ZDHHC13, ZDHHC17, ZDHHC18, ZDHHC2, ZDHHC20,
ZDHHC23, ZDHHC24, ZDHHC3, ZDHHC4, ZDHHC5, ZDHHC6, ZDHHC7, ZDHHC9, ZEB1, ZFAND1, ZFAND2A, ZFAND2B, ZFAND3, ZFAND4, ZFAND5, ZFAND6, ZFC3H1, ZFHX2, ZFHX3, ZFHX4, ZFP14, ZFP28, ZFP3, ZFP36, ZFP36L1,
ZFP36L2, ZFP41, ZFP42, ZFP69B, ZFP90, ZFPL1, ZFPM1, ZFPM2, ZFR, ZFR2, ZFTRAF1, ZFX, ZFY, ZFYVE1, ZFYVE16, ZFYVE19, ZFYVE21, ZFYVE27, ZFYVE28, ZGPAT, ZHX2, ZHX3, ZIC1, ZIC3, ZIK1,
ZIM3, ZKSCAN1, ZKSCAN2, ZKSCAN3, ZKSCAN4, ZKSCAN5, ZKSCAN7, ZKSCAN8, ZMAT2, ZMAT5, ZMIZ2, ZMPSTE24, ZMYM2, ZMYM3, ZMYM5, ZMYND10, ZMYND11, ZMYND19, ZMYND8, ZNF106, ZNF112, ZNF114, ZNF12, ZNF124, ZNF132,
ZNF133, ZNF134, ZNF135, ZNF14, ZNF140, ZNF142, ZNF143, ZNF146, ZNF148, ZNF157, ZNF16, ZNF160, ZNF165, ZNF169, ZNF174, ZNF180, ZNF181, ZNF184, ZNF185, ZNF189, ZNF19, ZNF195, ZNF197, ZNF20, ZNF200,
ZNF205, ZNF207, ZNF211, ZNF213, ZNF217, ZNF219, ZNF22, ZNF226, ZNF229, ZNF232, ZNF233, ZNF235, ZNF236, ZNF24, ZNF248, ZNF250, ZNF263, ZNF266, ZNF267, ZNF268, ZNF274, ZNF275, ZNF276, ZNF280A, ZNF280C,
ZNF280D, ZNF282, ZNF287, ZNF296, ZNF300, ZNF304, ZNF317, ZNF318, ZNF320, ZNF322, ZNF324, ZNF326, ZNF329, ZNF333, ZNF33A, ZNF33B, ZNF34, ZNF341, ZNF343, ZNF345, ZNF346, ZNF347, ZNF35, ZNF354A, ZNF354B,
ZNF354C, ZNF358, ZNF362, ZNF366, ZNF37A, ZNF382, ZNF383, ZNF384, ZNF391, ZNF394, ZNF396, ZNF397, ZNF404, ZNF407, ZNF414, ZNF417, ZNF418, ZNF419, ZNF420, ZNF423, ZNF426, ZNF428, ZNF436, ZNF438, ZNF439,
ZNF44, ZNF440, ZNF443, ZNF445, ZNF446, ZNF449, ZNF45, ZNF451, ZNF454, ZNF460, ZNF462, ZNF467, ZNF470, ZNF471, ZNF473, ZNF474, ZNF48, ZNF480, ZNF484, ZNF485, ZNF487, ZNF488, ZNF490, ZNF496, ZNF497,
ZNF500, ZNF501, ZNF502, ZNF503, ZNF507, ZNF511, ZNF512, ZNF512B, ZNF513, ZNF514, ZNF516, ZNF518B, ZNF521, ZNF526, ZNF527, ZNF529, ZNF530, ZNF532, ZNF540, ZNF541, ZNF543, ZNF544, ZNF547, ZNF548, ZNF549,
ZNF552, ZNF554, ZNF555, ZNF557, ZNF558, ZNF559, ZNF563, ZNF565, ZNF566, ZNF567, ZNF569, ZNF570, ZNF573, ZNF574, ZNF575, ZNF577, ZNF579, ZNF580, ZNF581, ZNF582, ZNF584, ZNF587, ZNF592, ZNF593, ZNF596,
ZNF598, ZNF599, ZNF605, ZNF606, ZNF607, ZNF609, ZNF610, ZNF613, ZNF614, ZNF618, ZNF619, ZNF620, ZNF622, ZNF623, ZNF624, ZNF626, ZNF627, ZNF628, ZNF638, ZNF639, ZNF641, ZNF644, ZNF646, ZNF649, ZNF653,
ZNF654, ZNF655, ZNF658, ZNF66, ZNF660, ZNF662, ZNF667, ZNF668, ZNF669, ZNF670, ZNF671, ZNF672, ZNF674, ZNF677, ZNF678, ZNF682, ZNF683, ZNF687, ZNF688, ZNF689, ZNF69, ZNF691, ZNF695, ZNF696, ZNF7,
ZNF70, ZNF700, ZNF701, ZNF703, ZNF704, ZNF707, ZNF709, ZNF71, ZNF710, ZNF717, ZNF736, ZNF740, ZNF746, ZNF747, ZNF749, ZNF750, ZNF75A, ZNF75D, ZNF76, ZNF763, ZNF764, ZNF766, ZNF768, ZNF774, ZNF776,
ZNF778, ZNF780A, ZNF780B, ZNF782, ZNF787, ZNF789, ZNF79, ZNF790, ZNF791, ZNF792, ZNF793, ZNF799, ZNF8, ZNF80, ZNF800, ZNF804A, ZNF804B, ZNF805, ZNF81, ZNF813, ZNF814, ZNF816, ZNF823, ZNF827, ZNF83,
ZNF830, ZNF831, ZNF839, ZNF84, ZNF844, ZNF85, ZNF852, ZNF860, ZNF90, ZNFX1, ZNG1A, ZNG1B, ZNG1E, ZNG1F, ZNHIT1, ZNHIT6, ZNRD2, ZNRF1, ZNRF3, ZP1, ZP2, ZP3, ZP4, ZPR1, ZRANB1,
ZRANB2, ZRANB3, ZSCAN12, ZSCAN16, ZSCAN18, ZSCAN2, ZSCAN20, ZSCAN21, ZSCAN22, ZSCAN23, ZSCAN25, ZSCAN29, ZSCAN30, ZSCAN32, ZSCAN4, ZSCAN5A, ZSCAN5C, ZSCAN9, ZSWIM1, ZSWIM2, ZSWIM7, ZSWIM8, ZW10, ZWILCH, ZWINT,
ZXDA, ZXDB, ZYG11B, ZYX
